# ZDHHC23

Organism: Homo sapiens
Source: miEAA, NPInter mature

microRNAs (29):
- hsa-miR-103a-2-5p
- hsa-miR-107
- hsa-miR-1283
- hsa-miR-15a-3p
- hsa-miR-15b-3p
- hsa-miR-16-1-3p
- hsa-miR-17-3p
- hsa-miR-195-3p
- hsa-miR-200b-3p
- hsa-miR-200c-3p
- hsa-miR-223-3p
- hsa-miR-29b-1-5p
- hsa-miR-3156-5p
- hsa-miR-3190-5p
- hsa-miR-3197
- hsa-miR-34a-3p
- hsa-miR-34c-3p
- hsa-miR-374b-3p
- hsa-miR-424-3p
- hsa-miR-429
- hsa-miR-449a
- hsa-miR-449b-3p
- hsa-miR-497-3p
- hsa-miR-548d-3p
- hsa-miR-569
- hsa-miR-583
- hsa-miR-603
- hsa-miR-888-3p
- hsa-miR-892a
